Organism: Rattus norvegicus
Source: Rat Genome Database disease ontology annotations
Evidence codes: ISO sequence orthology; ISS sequence or structural similarity

Genes annotated directly (4):
- Esr2 (estrogen receptor 2): ISO from ClinVar PMID:25741868
- Ntrk1 (neurotrophic receptor tyrosine kinase 1): ISO from CTD; ISO from ClinVar PMID:10330344
- Prlr (prolactin receptor): ISS from MouseDO
- Ret (ret proto-oncogene): ISO from OMIM; ISO from ClinVar PMID:10090908; ISO from CTD PMID:12864791

Disease: familial medullary thyroid carcinoma
A thyroid gland medullary carcinoma that has material basis in a mutation in the RET gene on chromosome 10. Familial MTC can also be caused by mutations in the NTRK1 gene located on 1q21-q22.
Identifier: DOID:0050547
Synonyms: familial medullary thyroid cancer; FMTC; MEN2A and FMTC; MTC; MTC1
Parent terms: is a multiple endocrine neoplasia type 2A; is a autosomal dominant disease; is a medullary thyroid carcinoma
